Organism: Homo sapiens
Source: Probes & Drugs

Targets (7):
- ALDH1A1 (aldehyde dehydrogenase 1 family member A1): biochemical pActivity 4.4
- AR (androgen receptor): biochemical pActivity 6.79; cellular pActivity 7.37
- ATM (ATM serine/threonine kinase): biochemical pActivity 4.65
- HSD17B10 (hydroxysteroid 17-beta dehydrogenase 10): biochemical pActivity 4.4
- LEF: biochemical pActivity 4.8
- TDP1 (tyrosyl-DNA phosphodiesterase 1): biochemical pActivity 4.5
- TSHR (thyroid stimulating hormone receptor): biochemical pActivity 4.4

Compound: PD179167
